Gene set: TG(16:0/o-18:0/20:3n6)
Species: Homo sapiens
Database: Harmonizome dataset HMDB Metabolites of Enzymes
Link: http://www.hmdb.ca/metabolites/HMDB44657
Set type: metabolite
Association: protein-metabolite associations by manual literature curation
Measurement: association by literature curation

Genes (34):
APOA1, APOA4, APOA5, APOB, APOC3, APOE, CD36, CEL, CES1, CETP, CPT1A, CPT1B, CPT2, DGAT1, DGAT2, LIPA, LIPC, LIPE, LIPF, LIPG, LPL, MGLL, MOGAT1, MOGAT2, MOGAT3,
MTTP, P4HB, PLB1, PNLIP, PNLIPRP1, PNLIPRP2, PNPLA3, PNPLA4, SLC27A1
